FAD transmembrane transporter activity
Caenorhabditis elegans, Gene Ontology annotations

Enables the directed movement of flavin-adenine dinucleotide (FAD) from one side of a membrane to the other. FAD forms the coenzyme of the prosthetic group of various flavoprotein oxidoreductase enzymes, in which it functions as an electron acceptor by being reversibly converted to its reduced form.

Identifier: GO:0015230
Synonyms: flavin adenine dinucleotide transmembrane transporter activity; flavin-adenine dinucleotide transmembrane transporter activity
Parent terms: is a nucleotide transmembrane transporter activity
Aspect: molecular function
Evidence codes: IBA biological aspect of ancestor

Genes annotated directly (1):
- slc-25A32 (Mitochondrial folate transporter/carrier): enables, IBA
